# IRF1

Organism: Homo sapiens
Source: Harmonizome dataset ChEA Transcription Factor Targets
Set type: transcription factor
Association: target gene-transcription factor associations from low-throughput or high-throughput transcription factor functional studies
Measurement: association by data aggregation

interferon regulatory factor 1. IRF1 encodes interferon regulatory factor 1, a member of the interferon regulatory transcription factor (IRF) family. IRF1 serves as an activator of interferons alpha and beta transcription, and in mouse it has been shown to be required for double-stranded RNA induction of these genes. IRF1 also functions as a transcription activator of genes induced by interferons alpha, beta, and gamma. Further, IRF1 has been shown to play roles in regulating apoptosis and tumor-suppressoion. [provided by RefSeq, Jul 2008] (NCBI Entrez Gene Database, 3659)

Genes (502):
ATF3, LINC00310, LYZL6, STRIP1, FRMD6, ZFP37, C1QTNF7, APOL1, USF1, APOBEC3G, INAVA, MIDEAS, SIX3, TBC1D1, TBX1, PTPRN2, TNFRSF14, PTPN3, ZNF484, CARINH, H3C11, UNG, CSF2RA, KIAA1191, TAB3,
HLA-H, C1orf35, TBX3, PRRG4, PCNA, PARP4, UTRN, TIMP3, EMC9, RPL34, ASNSD1, HNRNPC, DHX15, AFF2, DCC, LIPC, EDARADD, ZNFX1, AQP1, BTN3A3, RAB11B, RARB, ARL9, PRKY, NFATC2IP,
HLA-E, CDCA8, PLAAT2, NR1H3, MLPH, WDR25, ANKEF1, CD226, OPTN, FLT3LG, PDE4B, NEDD1, CTSL3P, RFFL, MTMR14, NCKAP5, EMC1, RGS13, IFT74, NMI, HEG1, TENM4, NR4A3, NCOR1, FXN,
STXBP5L, ABHD13, NPHS2, HK1, OR6A2, MMAA, APOL6, OAS3, TAPBPL, FBXO43, KYAT1, ZEB2, SLC35F6, PARP10, KCNT2, NDUFC1, PSMB8, UNC13C, PCDH18, L3MBTL4, RBM25, PLS1, LOC541473, TAP1, CYB561,
MIR30E, SPIDR, HBS1L, ERAP1, YPEL2, OGFR, TNS3, PYCARD, HIBADH, B2M, GPHRB, SAMD9, RNPS1, WLS, SHROOM3, HERC2P7, APOL4, POU6F2, SLC5A11, BST2, VPS54, TMEM174, SEC16B, PLIN2, FBXO4,
YBX3, GFOD1, CNOT4, E2F5, ECPAS, ZFAS1, KRTAP20-4, FLI1, MITF, UGT1A9, UBA7, APOBEC3F, C2CD2, IKZF4, EPSTI1, IFNW1, UMODL1, LRIF1, APOBEC3B, CREB3L1, FXR2, ACBD5, VWA3B, PEPD, CLVS1,
ARNT, PTPN4, LPCAT4, MOV10, ZBTB5, CALHM6, CDC42SE2, ESRP2, MCM9, DTX3L, BATF, TRHDE, MCMDC2, HPGD, PPM1E, UBE2L6, GAPDHS, ABCA12, NUP62, TARDBP, MIR548K, MIPEP, ECHS1, LGI4, FBN3,
UGT1A8, IFI35, DDX17, FKBP6, CD48, PIGG, ATP5MG, IFIT3, MIR4278, STAG2, GLYATL1, ZKSCAN3, MIR942, TCF7L2, SHQ1, APOL2, INGX, HTR3D, PRKD2, GIMAP2, SPHAR, TRIM5, EEF2, WDR18, RAB2B,
AKAP12, SNORD82, OAZ1, TMEM67, LINC00652, PGK1, WDR5, H2BC5, SNTB1, TMTC1, LIMS2, CEACAM1, MOB3C, MTUS1, ZNF77, GNA13, AQP8, CMAHP, UGT1A10, BDNF, CHD9, RPSA, HSPH1, CAMK2G, NRAP,
CCNT1, LINC00477, CLCN4, TP63, CYB5D2, NUB1, SLC15A3, ANTXR1, TAP2, BARD1, ZNF493, ZNF518A, CPXCR1, OR7G3, ARMC3, PRELID2, TRIM21, GJD3, ECE1, ABCC11, GLYCTK, DHX58, CCNT2, KCTD7, ENTPD1,
VEZT, TRIM74, UBOX5, IL4I1, RNF168, H3C14, SASH3, F5, EPHX4, TLR3, SERPINB7, PSEN1, CCNQ, HBD, AMOT, SPINK1, ZNF502, ETS1, DGLUCY, APOBEC3D, C21orf91, PSMB9, APOBEC3C, RNF139, IL12RB1,
OR4S2, PICALM, NSUN4, SLC25A29, PLA2G2D, CD274, CPA5, LSG1, NUDT4, RASSF5, SAMD13, PSMA6, SPAG1, CLASRP, TRIM50, LEUTX, SCN11A, GHITM, ACTR3BP2, ATP6V1E1, LMO7, TNFSF13B, HELZ, NIPSNAP1, DCAF6,
STEAP4, FASTKD5, SP110, NSMCE2, UBXN7, OR5AK4P, EXOC5, SNORD78, TAAR5, CTDSPL2, CHAC1, GET1, PARP3, TRIM34, AASS, ID2B, ZNF566, ILK, KLRD1, RAB11A, STON2, ATF5, MC5R, FCGR1CP, GTF2B,
PARP14, GLRX, FAM111A, DOCK2, BRIP1, GOLPH3, SEMA3E, COPRS, ACP2, TDH, CSRP1, PDGFRB, PLAGL1, CYP1A1, TAS2R10, ALDH4A1, IFIT2, PANX1, CHRM5, PSME2, HNRNPH2, MAPK10, SP140L, MAB21L2, CLK1,
LUZP4, SLC25A22, CNTN4, TRDMT1, CNDP2, RBMX, DCN, ZBP1, DUSP4, ISG15, PISD, SHOX, P2RY12, ALK, TSC22D2, ACSL5, MCCC1, RIIAD1, SCAMP1, ZFHX3, HHLA2, HSDL2, ADGRE5, TRIM73, IFIT1,
SOCS1, INTS2, LOC728989, CRKL, PI4K2B, CD209, ZIC3, CMSS1, DTNA, FBXL16, XPO6, TOR1AIP1, ESR2, ZNF583, IRF2, TFAP2A, PAK3, IPCEF1, PARP9, PRSS41, PCGF5, ENTREP3, PSME1, TBC1D32, ABHD6,
PLAAT4, PHF3, GRIK5, RGS20, ZNF333, RBM41, TAPBP, HNRNPL, DORIP1, FGF1, MDGA1, RBCK1, ARHGEF11, ZNF26, IL15, TRIM44, ZNF425, SLC2A2, RHOJ, CHAF1B, KAT8, MIR1282, TASOR2, RPL24, LEF1,
TMEM65, PRRC2C, RMP64, SLC13A1, PKIB, SNORD79, IFNL1, FMR1, RCC2, SEPSECS, INPP4A, FUT8, CASP7, BRD7, OR2W3, TRIM26, ZBTB32, SDC2, HAVCR1, ANKRD29, GSDMB, DDX60, GORAB, SNORD12C, TUBB2A,
NLGN1, MPC2, DHRS13, POLR1B, LCMT1, FBXL18, HLA-DQA1, ACTN1, MCM7, DNAAF4, TCF7L1, ACBD6, MDK, NLRC5, IL18BP, RAPGEF2, CYLD, ERAP2, GBP1, NTM, TXN2, TMEM119, SLC1A2, MS4A3, TMEM140,
GK2, RNF31, OR56A3, SULF1, DUSP6, AARSD1, UBR1, H2BC4, LDAH, JDP2, POGLUT3, SNORD44, LOC728752, ZNF462, IFI44, C9orf57, ONECUT3, NOD1, ZSCAN31, WDR49, MIR203A, TMEFF1, ZBTB20, WARS1, FGFR4,
TMEM248, GSDMD

Link: http://www.ncbi.nlm.nih.gov/gene/3659
